# head and neck neoplasms; neoplasm recurrence, local; neoplasms, second primary

Organism: Homo sapiens
Source: Harmonizome dataset GAD Gene-Disease Associations
Set type: disease
Association: gene-disease associations curated from genetic association studies
Measurement: genetic association by data aggregation from genome-wide association and other genetic association studies

disease cluster belonging to disease group cancer (Genetic Association Database)

Genes (140):
- NOTCH1 (notch receptor 1)
- WNT2B (Wnt family member 2B)
- HSPB8 (heat shock protein family B (small) member 8)
- TLR4 (toll like receptor 4)
- EMC8 (ER membrane protein complex subunit 8)
- TNFSF10 (TNF superfamily member 10)
- RAD51D (RAD51 paralog D)
- GEMIN4 (gem nuclear organelle associated protein 4)
- ATP5MG (ATP synthase membrane subunit g)
- IGF2BP1 (insulin like growth factor 2 mRNA binding protein 1)
- FANCD2 (FA complementation group D2)
- RPS6KB2 (ribosomal protein S6 kinase B2)
- ATP5F1A (ATP synthase F1 subunit alpha)
- SETD1A (SET domain containing 1A, histone lysine methyltransferase)
- ANGPT4 (angiopoietin 4)
- SP1 (Sp1 transcription factor)
- FGF9 (fibroblast growth factor 9)
- IGFBP5 (insulin like growth factor binding protein 5)
- DDB2 (damage specific DNA binding protein 2)
- CASP7 (caspase 7)
- BAG1 (BAG cochaperone 1)
- RPS6KB1 (ribosomal protein S6 kinase B1)
- FGF2 (fibroblast growth factor 2)
- BIRC5 (baculoviral IAP repeat containing 5)
- RPS6KA3 (ribosomal protein S6 kinase A3)
- BNIP3L (BCL2 interacting protein 3 like)
- PON1 (paraoxonase 1)
- SMAD3 (SMAD family member 3)
- NR1I2 (nuclear receptor subfamily 1 group I member 2)
- RICTOR (RPTOR independent companion of MTOR complex 2)
- IGFBP2 (insulin like growth factor binding protein 2)
- BIRC6 (baculoviral IAP repeat containing 6)
- PMS2P3 (PMS1 homolog 2, mismatch repair system component pseudogene 3)
- SMC1B (structural maintenance of chromosomes 1B)
- CD34 (CD34 molecule)
- MBD1 (methyl-CpG binding domain protein 1)
- CDC7 (cell division cycle 7)
- XRCC5 (X-ray repair cross complementing 5)
- COL18A1 (collagen type XVIII alpha 1 chain)
- TNFRSF21 (TNF receptor superfamily member 21)
- DDX20 (DEAD-box helicase 20)
- EPHX2 (epoxide hydrolase 2)
- SMO (smoothened, frizzled class receptor)
- SST (somatostatin)
- TXN2 (thioredoxin 2)
- COX18 (cytochrome c oxidase assembly factor COX18)
- CDKN1B (cyclin dependent kinase inhibitor 1B)
- POLH (DNA polymerase eta)
- SMAD1 (SMAD family member 1)
- CA9 (carbonic anhydrase 9)
- NODAL (nodal growth differentiation factor)
- TLR2 (toll like receptor 2)
- DICER1 (dicer 1, ribonuclease III)
- SSTR2 (somatostatin receptor 2)
- NEIL2 (nei like DNA glycosylase 2)
- RET (ret proto-oncogene)
- RING1 (ring finger protein 1)
- ADH6 (alcohol dehydrogenase 6 (class V))
- ADH5 (alcohol dehydrogenase 5 (class III), chi polypeptide)
- NQO1 (NAD(P)H quinone dehydrogenase 1)
- GHITM (growth hormone inducible transmembrane protein)
- BAG5 (BAG cochaperone 5)
- ATP6V1C1 (ATPase H+ transporting V1 subunit C1)
- UGT2A3 (UDP glucuronosyltransferase family 2 member A3)
- SSTR1 (somatostatin receptor 1)
- SUFU (SUFU negative regulator of hedgehog signaling)
- RXRA (retinoid X receptor alpha)
- FOXO1 (forkhead box O1)
- CAV2 (caveolin 2)
- TSC1 (TSC complex subunit 1)
- E2F7 (E2F transcription factor 7)
- BAX (BCL2 associated X, apoptosis regulator)
- BCL2L2 (BCL2 like 2)
- DNMT3B (DNA methyltransferase 3 beta)
- GSTM5 (glutathione S-transferase mu 5)
- CAV1 (caveolin 1)
- EZH1 (enhancer of zeste 1 polycomb repressive complex 2 subunit)
- CD4 (CD4 molecule)
- XPO5 (exportin 5)
- ERN1 (endoplasmic reticulum to nucleus signaling 1)
- BCL2L11 (BCL2 like 11)
- CD44 (CD44 molecule (IN blood group))
- KMT2A (lysine methyltransferase 2A)
- FZD3 (frizzled class receptor 3)
- ANGPTL1 (angiopoietin like 1)
- CDK4 (cyclin dependent kinase 4)
- SULT4A1 (sulfotransferase family 4A member 1)
- ATG9A (autophagy related 9A)
- NFKBIB (NFKB inhibitor beta)
- MTR (5-methyltetrahydrofolate-homocysteine methyltransferase)
- SPP1 (secreted phosphoprotein 1)
- UGT3A2 (UDP glycosyltransferase family 3 member A2)
- BMAL1 (basic helix-loop-helix ARNT like 1)
- SIRT3 (sirtuin 3)
- FGF5 (fibroblast growth factor 5)
- GPX7 (glutathione peroxidase 7)
- VDR (vitamin D receptor)
- CASP2 (caspase 2)
- NDUFA6 (NADH:ubiquinone oxidoreductase subunit A6)
- RRM1 (ribonucleotide reductase catalytic subunit M1)
- FEN1 (flap structure-specific endonuclease 1)
- CASP8 (caspase 8)
- RPA1 (replication protein A1)
- GPER1 (G protein-coupled estrogen receptor 1)
- SULT1C2 (sulfotransferase family 1C member 2)
- DROSHA (drosha ribonuclease III)
- GSTM3 (glutathione S-transferase mu 3)
- GHRHR (growth hormone releasing hormone receptor)
- ACVR1B (activin A receptor type 1B)
- OGG1 (8-oxoguanine DNA glycosylase)
- KRAS (KRas proto-oncogene, GTPase)
- IL1R1 (interleukin 1 receptor type 1)
- VEGFA (vascular endothelial growth factor A)
- PGRMC2 (progesterone receptor membrane component 2)
- DGCR8 (DGCR8 microprocessor complex subunit)
- SMAD7 (SMAD family member 7)
- TNFRSF10D (TNF receptor superfamily member 10d)
- IGF2-AS (IGF2 antisense RNA)
- RAN (RAN, member RAS oncogene family)
- ALDH18A1 (aldehyde dehydrogenase 18 family member A1)
- FAS (Fas cell surface death receptor)
- SNAI1 (snail family transcriptional repressor 1)
- ATG4A (autophagy related 4A cysteine peptidase)
- CDKN2C (cyclin dependent kinase inhibitor 2C)
- BAG3 (BAG cochaperone 3)
- NAT1 (N-acetyltransferase 1)
- WNT11 (Wnt family member 11)
- RRM2B (ribonucleotide reductase regulatory TP53 inducible subunit M2B)
- MTHFR (methylenetetrahydrofolate reductase)
- PDGFC (platelet derived growth factor C)
- CDKN2A (cyclin dependent kinase inhibitor 2A)
- AGO1 (argonaute RISC component 1)
- ICAM1 (intercellular adhesion molecule 1)
- FZD4 (frizzled class receptor 4)
- XIAP (X-linked inhibitor of apoptosis)
- PLK1 (polo like kinase 1)
- BMF (Bcl2 modifying factor)
- E2F2 (E2F transcription factor 2)
- MDM4 (MDM4 regulator of p53)
- AURKA (aurora kinase A)
